# ZNF506 (zinc finger protein 506)

Organism: Homo sapiens
Source: ChEA3, GTEx co-expression library
Content: the 300 genes whose expression follows the factor's most closely across GTEx samples

Co-expressed genes (300):
ZNF182, RAD51-AS1, ZNF767P, ANKZF1, ZNF862, ZNF211, LINC01089, TRIM52, OGA, E2F5, MHENCR, HINFP, RBM5, OTUD5, CAPN10-DT, RBM10, ZBTB25, AP4B1, MTF2, C10orf95-AS1, TRAPPC2, MDM4, LUC7L, UBE3C, NSD3,
OSGEP, PNISR, RRP7BP, AP1G2, MARCHF9, IARS2, STX16, SFI1, ZNF169, DDX17, MUTYH, RPL32P3, GIT2, ZNF814, PRPF3, ZNF493, PPP1R3E, PRR3, EZH1, ZFP14, LUC7L3, OGT, ZNF83, GOLGA8A, MRNIP,
OFD1, USP49, TAFAZZIN, ZNF529, CTC1, BRAF, THOC1, SAFB2, PAPOLG, ZNF841, WBP1, RASA2, NPIPB5, TUBGCP6, SAP25, RAB2B, ACBD6, ZNF439, DGKE, USP20, GRIPAP1, SLC75A1, POGZ, ING4, GLCCI1,
NRN1L, PRANCR, ZNF445, TRMT10B, SNRNP70, RNF44, ZNF875, MAX, MTERF4, MAP4K2, KMT5C, GATAD2B, DEF8, DFFB, CCDC88B, MRPS16, PAN3, SENP5, CENATAC, RBM33, PLCG1, ZNF785, SRSF5, PRPF38A, ZFYVE27,
DDX1, LEMD2, ZNF418, PRR14, SEM1, ZNF276, PSMB5, DCP2, SETD5, ZNF540, DOLK, XRCC3, GGA2, PPOX, PMS2P3, YPEL3, FAM13A-AS1, TYK2, CRTC2, STOML2, DPH7, EPM2AIP1, ZNF589, TRA2A, WDR33,
ZNF738, ZNF254, PRKRIP1, PAIP1, ING5, EVL, MRPL47, PSMB6, PSMA3-AS1, THAP9-AS1, RUBCN, PSMD1, PSMC2, TIMM17A, ZNF692, MSANTD2, LENG8, MRPS35, ZMIZ2, AKAP8L, ZNF250, TMEM175, TNRC6B, MRPL13, FAM193B,
MALAT1, PCED1A, BTN2A2, PHF12, IPCEF1, MZF1, GLRX3, NEIL1, ZNF775, ZFAND2B, LINC00173, RSRP1, EI24, EIF2S1, ZNF133, ZNF226, CLK1, AGK, RIC3, MTCH2, MTFR1, RBM39, ABCD4, ZNF141, PBX2,
ZNF789, FH, MRPS22, ZNF606, ZNF248, HYCC2, NKTR, CROCCP3, CYTH1, ZNF783, ADCY10P1, ANKRD13D, IRF3, ARGLU1, ACOT2, POU2F1, IL16, ZNF793, DMTF1, ANKRD49, METAP2, RAD9A, ZNF419, PAXBP1, PRPF39,
CAPN10, NPRL2, GRK2, RABL2B, SNX7, TATDN2, YJU2B, ZNF37BP, INTS6L, LINC00847, EIF4G1, ZGLP1, GOLGA5, ZNF671, PARP8, SLC35E2B, NSUN5P1, PROX2, FAHD1, USF1, ADAR, ZNF335, ZNF346, TOP3B, WASH2P,
UNKL, UNC119, ZNF721, SDHC, PDHB, ATM, DAG1, TMEM260, TMED8, MRPL36, CLUHP3, AFG3L1P, PRKCZ-AS1, ZMYM6, LACTB2, USP3, CLK3, TRIM11, GPCPD1, STRAP, OGFR, CARMIL2, PHB1, TTC14, ORAI2,
PDAP1, PCGF3, UGP2, CERS5, REXO2, CXXC1, NTN5, POFUT1, METTL3, RABL2A, MAPK8IP3, SSBP1, PAXX, ZNF549, SCO1, HNRNPA3, CDK5RAP3, AKAP17A, DMAP1, CACNA1F, ARHGEF7, ZNF76, PTK2B, CEP95, ACD,
POLDIP2, ZNF140, RXRB, ZNF14, MSL1, CNIH1, RDH14, SYNJ2BP, NPEPL1, DIP2A, LINC01772, KMT2A, MRPL37, CUL9, CPNE1, FCHO1, ZBTB37, VPS16, PHF21A, VCP, ZNF638, ZNF737, ZNF135, TIA1, FRMPD3
